# GOMF_PORE_FORMING_ACTIVITY

Organism: Homo sapiens
Source: MSigDB 2026.2.Hs, GO molecular function

pore-forming activity

Members (8):
DEFA3, PRF1, DEFA5, MMD, DEFA4, DEFA1, DEFA1B, DEFA6

Exact source: GO:0140911
